Pathway: Apparent Mineralocorticoid Excess Syndrome
Species: Homo sapiens
Database: SMPDB, Enrichment Map gene sets
Identifier: SMP0000717

Genes (11):
- AKR1C4 (aldo-keto reductase family 1 member C4)
- AKR1D1 (aldo-keto reductase family 1 member D1)
- CYP11A1 (cytochrome P450 family 11 subfamily A member 1)
- CYP11B1 (cytochrome P450 family 11 subfamily B member 1)
- CYP11B2 (cytochrome P450 family 11 subfamily B member 2)
- CYP17A1 (cytochrome P450 family 17 subfamily A member 1)
- CYP21A2 (cytochrome P450 family 21 subfamily A member 2)
- HSD11B1 (hydroxysteroid 11-beta dehydrogenase 1)
- HSD11B2 (hydroxysteroid 11-beta dehydrogenase 2)
- HSD3B1 (hydroxy-delta-5-steroid dehydrogenase, 3 beta- and steroid delta-isomerase 1)
- HSD3B2 (hydroxy-delta-5-steroid dehydrogenase, 3 beta- and steroid delta-isomerase 2)
